Organism: Rattus norvegicus
Source: Rat Genome Database disease ontology annotations
Evidence codes: ISO sequence orthology

Genes annotated directly (2):
- Jak1 (Janus kinase 1): ISO from OMIM; ISO from ClinVar PMID:25352124
- Col9a3 (collagen type IX alpha 3 chain): ISO from OMIA PMID:11024291

Disease: Autoinflammation, Immune Dysregulation, and Eosinophilia
Identifier: DOID:9006876
Synonyms: AIIDE; atopic dermatitis, enteritis, colitis, and eosinophilia; JAK1-related condition
Parent terms: is a primary immunodeficiency disease; is a Eosinophilia; is a Hereditary Autoinflammatory Diseases
